Gene list: response to interferon-beta
Species: Homo sapiens
Database: Harmonizome dataset GO Biological Process Annotations 2023
Description: Any process that results in a change in state or activity of a cell or an organism (in terms of movement, secretion, enzyme production, gene expression, etc.) as a result of an interferon-beta stimulus. Interferon-beta is a type I interferon. (Gene Ontology, GO_0035456)
Link: http://amigo.geneontology.org/amigo/term/GO_0035456
Set type: biological process
Association: gene-biological process associations from curated gene annotations
Measurement: association by literature curation

Genes (30):
- ACOD1 (aconitate decarboxylase 1)
- AIM2 (absent in melanoma 2)
- BST2 (bone marrow stromal cell antigen 2)
- CALM1 (calmodulin 1)
- CAMK2A (calcium/calmodulin dependent protein kinase II alpha)
- CDC34 (cell division cycle 34, ubiquitin conjugating enzyme)
- HTRA2 (HtrA serine peptidase 2)
- IFI16 (interferon gamma inducible protein 16)
- IFITM1 (interferon induced transmembrane protein 1)
- IFITM2 (interferon induced transmembrane protein 2)
- IFITM3 (interferon induced transmembrane protein 3)
- IFNAR1 (interferon alpha and beta receptor subunit 1)
- IFNAR2 (interferon alpha and beta receptor subunit 2)
- IFNB1 (interferon beta 1)
- IKBKE (inhibitor of nuclear factor kappa B kinase subunit epsilon)
- IRF1 (interferon regulatory factor 1)
- IRGM (immunity related GTPase M)
- MNDA (myeloid cell nuclear differentiation antigen)
- NDUFA13 (NADH:ubiquinone oxidoreductase subunit A13)
- OAS1 (2'-5'-oligoadenylate synthetase 1)
- PLSCR1 (phospholipid scramblase 1)
- PNPT1 (polyribonucleotide nucleotidyltransferase 1)
- PYDC5 (pyrin domain containing 5)
- PYHIN1 (pyrin and HIN domain family member 1)
- SHFL (shiftless antiviral inhibitor of ribosomal frameshifting)
- STAT1 (signal transducer and activator of transcription 1)
- TRIM6 (tripartite motif containing 6)
- UBE2G2 (ubiquitin conjugating enzyme E2 G2)
- UBE2K (ubiquitin conjugating enzyme E2 K)
- XAF1 (XIAP associated factor 1)
